Organism: Homo sapiens
Source: ChEA3 tissue library, cervix
Content: genes co-expressed with the factor in samples of this tissue

Co-expressed genes (300):
TMUB1, JOSD2, PRR7, CDC34, ZNF653, WDR18, FBXL16, C17orf100, TCF3, ZNF579, PRMT1, PEMT, ZNF628, NFKBIL1, TMCC2, C19orf73, NR2F6, EMD, MADCAM1, NR1H2, MRPL28, POLR2E, SH2B2, ZNF524, ZNRF2P1,
AKT1S1, MPG, HSPBP1, NSMF, CITED2, RAVER1, PCGF2, TMEM259, PYCR1, PDF, GDF1, CCDC102A, CPTP, U2AF2, CTU1, ZNF784, PIERCE1, GRIN1, FKBP8, MED25, DOHH, DNAAF5, ID3, BTBD2, RAB11B,
BCL2L12, SSBP4, ABCD1, ZNF768, RP11-5A19.5, MLST8, SOX12, IMPDH1, MPND, HYAL3, PTOV1, HSD17B1P1, FBXL14, TAB1, SAMD1, PGAP6, PAQR4, MNX1, CARM1, TEAD4, ZNF48, SAMD10, PCSK4, PARD6A, CSNK1G2,
ACADS, SLC2A4RG, METTL26, INTS15, MRPL12, BCAT2, TRABD, FAM222A, PRR14, B4GALT2, ITPKA, TMEM160, MAP1S, RNF208, DCAF15, AC112497.1, RASSF7, BBLN, COPE, CTXN1, LDHD, TSEN34, RAB40C, ENDOG, FBXL15,
MRPL4, MAP2K7, MRPL38, SNAPC2, POMGNT2, RNF187, GIT1, TCEA2, THAP8, SLC25A22, TSR3, RAB11FIP3, SF3A2, STBD1, STRA13, UBE2M, GARIN5A, SNRNP70, CCDC61, REPIN1, MIF, LHPP, ANKRD24, SCAF1, ZNF865,
PDE6G, PTBP1, NICOL1, CDR2L, RTL8A, NRGN, MBOAT7, STX10, DVL1, AGAP3, ZNF598, MAP3K10, CLDND2, ACD, MESP1, DKKL1, NCLN, RPL18, SCAND1, SLC25A39, ANKRD13B, R3HDM4, CCDC124, SAC3D1, FBRSL1,
DDX54, MRPS12, ZNF358, NOC4L, TRIR, IP6K1, INAFM1, KLF16, EMC6, GBX2, TTC9B, NPAS1, AC129492.1, FAM174C, THAP4, UBTF, PEX14, BORCS6, ZNF580, ADAT3, IRF2BP1, TSC22D4, CCR10, MATK, NUP62,
EFNA2, SGTA, CCNO, BCKDK, CBX8, ARHGDIA, FAM171A2, ATF5, AMH, NT5DC2, FITM1, CEND1, MRPS34, RTL8C, MCAT, UNC119, MEN1, LHX2, WASF1, GJC2, ZNF787, PHETA1, C1QL1, WBP1LP2, SOX18,
RP11-736N17.11, AGPAT2, TLE5, NLRX1, GYS1, TWF2, BAX, NMRAL1, ZNF581, TRAF7, AC018755.16, RPUSD1, EPOP, ASPHD1, GALK1, ERF, NACC1, MAPK7, AC145212.2, MLF2, PPDPF, ZNF777, RNF126, UBALD1, AXIN1,
SYNGR4, ZNF282, ELK1, GJD3, PRKCG, PFN1, FRS3, SETD1A, ROGDI, TCAP, LRP3, TESK1, TRIM28, TAF6, PLPPR2, IRS2, CYBA, ATP5MF-PTCD1, PWWP2B, PFKL, PAFAH1B3, ISOC2, MRPL54, RRAS, MRPL41,
SLC25A10, LIN7B, SSTR5, INO80E, ADISSP, ZNF497, ADAMTSL5, C1QTNF12, SDHAF1, ATG4D, CDPF1, KCTD2, FDXR, NPRL3, UBL7, ANO8, MGAT4B, FIZ1, ADM5, CCDC154, MSLNL, CBX2, PHOSPHO1, SPSB3, TRADD,
RAC3, DDA1, BOK, ISL2, CDC42EP1, CDC37, VSIG10L, SCYL1, SHD, MEF2B, INO80B, PNPLA2, OGFR, RUVBL2, ZYX, THOP1, PIH1D1, FAM53A, REXO1, BRAT1, LRRC73, ETV2, PPP6R1, ZNF672, UBXN6

Transcription factor: ZNF837 (zinc finger protein 837)
